Organism: Homo sapiens
Source: Enrichr library ARCHS4 TFs Coexp
Set type: genes whose expression correlates most with the named gene across public RNA-seq samples
Resource: http://amp.pharm.mssm.edu/archs4

Genes (299):
RP11-74M13.4, UBE2Q2P1, PNISR, SUGT1, CATSPER2, SPAG9, SPAAR, NIM1K, CNTNAP3B, HLA-L, RBL1, CTD-2026D20.3, OR7D2, LHFPL5, ASB3, GUSBP2, TSLIG3C, ZNF37A, RPS6KA5, FLRT3, KMT2E, MTND1P32, DORIP1, RP11-490K7.4, RP5-1000K24.2,
RP11-286N22.8, TCEANC2, ZNF70, XKR9, ZBTB8B, TLL2, LINC00680, CRYBB2P1, GNPDA2, PKD1L2, RP13-198D9.4, C2orf92, CCDC90B, THSD7A, RP11-515E23.1, SLC25A53, PNLIPP1, PDE11A, HERC2P5, SUZ12P1, C5orf34, ZNF850, KCP, CATIP, OTUD6A,
AL049794.1, CEACAM19, RP11-153I24.5, PACRGL, MDS2, ANKRD20A11P, ZNF37BP, PAK3, FSIP2, TLCD2, ZNF674, IBA57, FRMPD3, ZNF471, HERC2P9, KCNE1, AC016712.1, BNIP3P13, PDE4C, PAN3, RAD51D, WHAMMP3, RP11-467J12.2, CTD-2554C21.2, CFAP97D1,
ZNF529, ZNF383, ZNF891, CTD-2206N4.4, ADGRD2, TMEM192, AL023806.1, ZNF969P, COX18, TM2D3, LRRC74B, ZNF610, PIK3C3, CA5A, PRR3, BCL11A, ARPP21, LRCH3, RPL12P24, KRT17P7, EPC1, MCF2L2, CTD-2349B8.1, YWHAQP5, TUBGCP5,
CCDC150, GALR1, ZNF484, PDZD7, OPRM1, METTL22, C1orf167, TOGARAM2, PCDHA4, FAM221A, TET2, PCDH11X, ZNF506, RBM17P3, KRT17P5, ZNF665, RRN3P1, CNTNAP3, PSPN, RP1-7G5.5, KATNAL2, INTU, TSPAN10, C4orf36, NFIB,
MRLN, AP006285.2, OR4A14P, ZFAND6, CCDC122, RP11-43D4.2, ZNF766, XKR4, MBD5, ZBTB25, ZNF835, ZNF26, MIDEAS, KIR3DX1, LRP2BP, NPFFR1, RP1-76C18.1, SP4, LRRC36, CHST6, HCAR1, CHRNA5, AC012454.4, LRRTM4, MTND4P30,
RP11-15G8.1, ZNF382, RP11-646I6.3, FCRL5, LYPD5, CFAP92, ZNF527, AGO3, PCDHA9, SPC25, UBE2Q2P2, ZNF714, ZNF8, RP11-455G16.1, ATCAY, POLN, CSAD, NKTR, RPL21P122, DAAM1, DTD2, P2RX5-TAX1BP3, AMD1P4, S100PBP, KIF6,
SLFN12L, OLA1P3, CELF2, PABPC1P11, HTRA4, HAP1, BCAS4, RP11-597G23.1, FADS6, ZNF234, CROCCP3, SNTG1, DIS3L2, CTC-281F24.3, H3-3B, CCNB3P1, SLCO3A1, ACBD7, FPGT-TNNI3K, AP006285.1, SLC9A4, ANKRD62, TMC2, ZNF556, LRRC57,
ANKUB1, CHD9, TMEM68, CH17-472G23.2, AS3MT, TMEM213, NMNAT1, ANKRD36, ZNF782, PPIP5K2, HNRNPDL, WDPCP, C2CD5, F2RL3, RBM44, ORC4, RUFY2, MDM4, DDX50P1, GLB1L3, TRAPPC2, EFCAB12, SLC26A8, UNC79, NXNL2,
CHST12, MAT2A, ZNF200, AP4S1, ZNF684, FBXL20, ZNF470, LUC7L3, ZNF793, RAD52, SPATA6L, RP11-138C24.2, LOC440461, ACSM6, PPP5D1P, ZNF829, ZNF345, USHBP1, TRIM73, CTD-2245F17.3, RGPD5, ZNF814, AL138479.3, CTB-134H23.3, AC110926.4,
GABPB2, C2orf81, ATP1A4, RP11-307A17.2, OR11A1, CCDC169, ZNF519, IZUMO2, SSBP2, ZNF283, BNIP3P18, ZNF273, FAM228B, CTD-2521M24.4, AC156455.2, GTF2IRD2, GYG2P1, RP11-586D19.1, RP11-460E7.8, RP4-635E18.9, MRPS17P1, ANKRD10, SLC25A16, OPHN1, XXBAC-BCX105G6.12,
ZNF333, HDAC1P2, RP11-280O24.3, ZNF675, DOCK8-AS1, ZNF713, MPLKIP, RBM17P2, LDHAL6CP, ZDHHC15, RP11-333E13.4, LASP1NB, TM2D1, MANSC1, FAAP24, SSTR2, ZNF716, PCDHGA8, MINDY2, RMDN1, ANKRD36B, MRPL37P1, DYNAP, GDAP1

Set: ZNF548 human tf ARCHS4 coexpression
